Disease: Mismatch Repair Cancer Syndrome 3
Species: Homo sapiens
Database: Rat Genome Database disease ontology annotations
Identifier: DOID:9009145
Synonyms: MMRCS3
Parent terms: is a mismatch repair cancer syndrome
Evidence codes: IAGP association of genotype and phenotype

Genes annotated directly (1):
- MSH6 (mutS homolog 6): IAGP from ClinVar; IAGP from OMIM; IAGP from ClinVar PMID:10471527; 16 more
